locomotor rhythm
Canis lupus familiaris, Gene Ontology annotations

The rhythm of the locomotor activity of an organism during its 24 hour activity cycle.

Identifier: GO:0045475
Parent terms: is a locomotory behavior; is a circadian behavior
Aspect: biological process
Evidence codes: IEA electronic annotation; ISA sequence alignment; ISS sequence or structural similarity

Genes annotated directly (2):
- PLN (phospholamban): involved in, ISS; IEA
- KCNMA1 (potassium calcium-activated channel subfamily M alpha 1): involved in, ISA PMID:8973172

Genes annotated directly: involved in, IEA (4):
EGR1 CIART ID2 MC3R
